Organism: Rattus norvegicus
Source: Gene Ontology annotations
Aspect: cellular component
Evidence codes: IBA biological aspect of ancestor; IEA electronic annotation; ISO sequence orthology; ISS sequence or structural similarity

Genes annotated directly (2):
- Smc1a (structural maintenance of chromosomes 1A): part of, ISS; IBA; ISO
- Smc3 (structural maintenance of chromosomes 3): part of, ISS; ISO

Genes annotated directly: part of, IBA; IEA; ISO (4):
Rad21l1, Rec8, Smc1b, Stag3

GO term: meiotic cohesin complex
A cohesin complex that mediates sister chromatid cohesion during meiosis; has a subunit composition distinct from that of the mitotic cohesin complex.
Identifier: GO:0030893
Parent terms: is a cohesin complex
